arginyl-tRNA aminoacylation
Pseudomonas aeruginosa PAO1, Gene Ontology annotations

The process of coupling arginine to arginyl-tRNA, catalyzed by arginyl-tRNA synthetase. The arginyl-tRNA synthetase is a class-I synthetase. The activated amino acid is transferred to the 2'-OH group of an alanine accetping tRNA. The 2'-O-aminoacyl-tRNA will ultimately migrate to the 3' position via transesterification.

Identifier: GO:0006420
Parent terms: is a tRNA aminoacylation for protein translation
Aspect: biological process
Evidence codes: IEA electronic annotation

Genes annotated directly (2):
- argS (arginine--tRNA ligase): involved in, IEA
- glyS (glycine--tRNA ligase subunit beta): involved in, IEA
